GO term: cellular response to caloric restriction
Species: Gallus gallus
Database: Gene Ontology annotations
Description: Any process that results in a change in state or activity of a cell or an organism (in terms of movement, secretion, enzyme production, gene expression, etc.) as a result of a of caloric restriction, insufficient food energy intake.
Identifier: GO:0061433
Parent terms: is a cellular response to stress; is a response to caloric restriction
Aspect: biological process
Evidence codes: IEA electronic annotation

Genes annotated directly (1):
- SIRT2 (sirtuin 2): involved in, IEA
